nTzDpa
Homo sapiens, Probes & Drugs

Targets (12):
- ALOX12 (arachidonate 12-lipoxygenase, 12S type): biochemical pActivity 4.6
- ALOX15 (arachidonate 15-lipoxygenase): biochemical pActivity 4.6
- BLM (BLM RecQ like helicase): biochemical pActivity 4.45
- CYP3A4 (cytochrome P450 family 3 subfamily A member 4): biochemical pActivity 5.1
- HSD17B10 (hydroxysteroid 17-beta dehydrogenase 10): biochemical pActivity 5.1
- KMT2A (lysine methyltransferase 2A): biochemical pActivity 4.8
- LEF: biochemical pActivity 4.9
- MAPT (microtubule associated protein tau): biochemical pActivity 4.45
- MEN1 (menin 1): biochemical pActivity 4.8
- PPARG (peroxisome proliferator activated receptor gamma): partial agonist; biochemical pActivity 6.5; cellular pActivity 7.24
- RECQL (RecQ like helicase): biochemical pActivity 4.45
- TSHR (thyroid stimulating hormone receptor): biochemical pActivity 4.8
